# histone H2AK119 ubiquitin ligase activity

Organism: Gallus gallus
Source: Gene Ontology annotations
Aspect: molecular function
Evidence codes: IEA electronic annotation

Catalysis of the transfer of a ubiquitin molecule to histone 2A at the lysine-119 residue.

Genes annotated directly (2):
- PCGF5 (polycomb group ring finger 5): enables, IEA
- TRIM37 (tripartite motif containing 37): enables, IEA

Identifier: GO:0140862
Synonyms: histone H2A-K119 ubiquitin ligase activity; histone ubiquitin ligase activity (H2A-K119 specific)
Parent terms: is a histone H2A ubiquitin ligase activity
